positive regulation of isotype switching to IgG isotypes
Homo sapiens, miEAA, miRPathDB GO Biological process mature

microRNAs (2):
hsa-miR-145-5p, hsa-miR-503-3p
